# dephospho-CoA

Organism: Homo sapiens
Source: DSigDB
Evidence: text mining of abstracts

Genes named with it (2):
- PPAT (phosphoribosyl pyrophosphate amidotransferase): PMID 23151631, 22954585, 21543857, 20851704, 21912874, 19763791
- ATP8A2 (ATPase phospholipid transporting 8A2): PMID 23151631, 24817720, 21543857, 21264299, 20851704, 21912874
